ZNF417 (zinc finger protein 417)
Homo sapiens, ChEA3 tissue library, hematopoietic

Content: genes co-expressed with the factor in samples of this tissue

Co-expressed genes (300):
RP11-646J21.7, GALNT12, DDX41, OCRL, CRIPAK, NAP1L4P1, YES1P1, CCDC17, GRIPAP1, MTCO2P11, BX842568.4, WDR5B, TEAD3, TMEM138, NAF1, CRACR2B, INVS, RP11-530N7.2, TANC1, MAPK11, PRKCA, RP11-810K23.10, MTND4P34, PEX19, PIDD1,
RPS17P8, CCZ1, OAT, FNDC3A, SNAPC4, LMNTD1, NYX, LUZP1, RP11-807H22.5, RPL13AP5, LRRC10, GDF2, LRP8, TFF2, FXYD3, RPS3AP12, IKBKB, SULF2, CTB-50L17.14, CTD-2116N17.1, LUC7L, BSDC1, SEMA6D, KIAA0825, TIMM23,
AMMECR1L, PITPNA, RCC1, AC005086.2, SNX18P3, GOLGA8T, LOC102724594, PAQR7, LSMEM2, CTD-2568A17.1, AC007040.11, LY6K, GRIN2B, GPATCH2, ZNF396, CADM3, GALT, IL31RA, FAM227A, SLC60A2, MORN1, CTNNA2, METTL21A, RNLS, CHMP3,
AC016142.1, AC104981.1, AL133335.1, PLB1, AC007163.1, APBA3, RP11-382D8.5, GNPATP, SLC2A5, FITM2, GTPBP4, PTGR2, SLTM, BLTP1, OCEL1, PHF14, ATCAY, CCDC144A, SOX13, FAM110C, CYP2B6, C1orf210, VSNL1, CHP2, ARK2C,
SLC25A33, FRMPD1, AKAP6, AC055733.1, NUP54, PKP4, RP11-30P6.1, CAMK2B, APOC1P1, RP11-646I6.3, RP11-467P22.5, GINM1, SMIM31, DMBT1L1, AC010287.1, KIAA2013, HERC2P9, XKR9, RP11-530A18.1, LYPD4, FFAR2, ZNF92, FUT2BP, RBM5, RNF216,
PCSK6, PATL2, ALPP, RP13-198D9.4, AF186192.5, RP11-44M6.3, ZNF365, MCRIP1, KLHL32, ACACB, MAS1, EFCAB12, OLA1P3, ADRA1A, DYDC1, VRK1, PRR19, FSIP2, INKA2, UPB1, MZF1, ZNF763, MOV10, CYP3A43, HGSNAT,
AC066615.1, AL137860.1, USP14, RSPH10B, TNNT2, AC109829.2, BCL2L2-PABPN1, ART4, RSPH10B2, ADAM29, CDON, ADRB3, PPP2R2A, TNRC6A, ZNF483, RIC3, DNAAF2, TAFA2, DOCK8-AS1, MBD3, ZWINT, SLF1, GSG1, PLXNB1, ELOCP33,
ANKMY1, TSPAN10, WFDC11, PODNL1, OPRD1, GOLGA6L1, SPIRE2, C3orf49, PCDHGA1, TVP23A, CCDC9B, VASH2, AP3B1, ADGRG2, TTYH1, OR6K1P, SULT6B1, USP49, GGT6, GREB1, TRIP4, HSCB, SLC51A, WFDC3, AC005281.1,
WTIP, SYNE4, PKD2L2, SLC29A4, IDUA, AL354828.2, RND2, GTF2IRD2, RP11-346I3.2, ABAT, RP11-429P3.2, RPL7P41, ABC7-42418200C9.1, RP11-286N22.8, TMEM116, GUSBP3, GUSBP2, PPP1R13L, UPF3A, AICDA, ATP6V0D2, RP11-57G10.1, MOBP, STAC2, SRGAP3,
LGSN, COL24A1, OTUD6A, KB-1980E6.2, CDC42SE2, RPL23AP53, BORCS8, RFTN2, CTCFL, CIMIP5, DRAXIN, FARP1, ZBTB8B, ACTR3C, NPHP1, MYL10, ATP9B, GOLGA6L22, DPYSL5, C2orf92, HAUS5, FAM169BP, STYX, MOGAT3, ADGRF1,
CA5A, NDUFB1, NUDT6, PKD1L2, TFAP4, NPFFR1, MS4A10, IQANK1, CEP76, AC008810.1, AL135745.1, PRELP, TMEM105, AS3MT, CCN5, GP2, SRSF12, DENND2C, HELB, C5AR2, AC073072.1, ANGPT4, ANKRD16, NXNL2, PRORY,
TINCR, MEFV, IFRD1, SCNN1A, KREMEN1, AC068044.1, SLC14A2, SPDYE15, CHST6, SLC25A16, HAMP, IVD, PDE4C, ASB4, NANOS1, ZNF713, ZNF724, PSPN, FBXW10, CCR4, GOLGA4, AC009950.1, ZNF843, STRA6, AMD1P4
